microRNA set: C2
Species: Homo sapiens
Database: miEAA, miRTarBase mature

microRNAs (2):
hsa-miR-335-5p hsa-miR-142-3p
